GO term: bleb assembly
Species: Mus musculus
Database: Gene Ontology annotations
Description: The assembly of a bleb, a cell extension caused by localized decoupling of the cytoskeleton from the plasma membrane and characterized by rapid formation, rounded shape, and scarcity of organelles within the protrusion. Plasma membrane blebbing occurs during apoptosis and other cellular processes, including cell locomotion, cell division, and as a result of physical or chemical stresses.
Identifier: GO:0032060
Synonyms: cell blebbing; plasma membrane bleb assembly; plasma membrane blebbing
Parent terms: is a plasma membrane bounded cell projection assembly
Aspect: biological process
Evidence codes: IEA electronic annotation; IGI genetic interaction; IMP mutant phenotype; ISO sequence orthology; ISS sequence or structural similarity

Genes annotated directly (11):
- Emp1 (epithelial membrane protein 1): involved in, IEA; ISO
- Lpar1 (lysophosphatidic acid receptor 1): acts upstream of or within, IGI with Lpar3 (occurs in osteoblast) PMID:17135244
- Mylk (myosin, light polypeptide kinase): involved in, ISO
- P2rx7 (purinergic receptor P2X, ligand-gated ion channel, 7): acts upstream of or within, IMP (occurs in osteoblast) PMID:17135244 | involved in, IMP (occurs in macrophage) PMID:25651887; ISO; IEA
- Lpar3 (lysophosphatidic acid receptor 3): acts upstream of or within, IGI with Lpar1 (occurs in osteoblast) PMID:17135244
- Rock1 (Rho-associated coiled-coil containing protein kinase 1): acts upstream of or within, IMP (occurs in osteoblast) PMID:17135244
- Ano6 (anoctamin 6): involved in, IMP (occurs in macrophage) PMID:25651887; IEA; ISO
- Pmp22 (peripheral myelin protein 22): involved in, ISO
- Emp2 (epithelial membrane protein 2): involved in, ISS; IEA; ISO
- Emp3 (epithelial membrane protein 3): involved in, IEA; ISO
- Prdx6 (peroxiredoxin 6): acts upstream of or within, IMP (occurs in osteoblast) PMID:17135244
